Isolated growth hormone deficiency type 1A
Homo sapiens, Enrichr library Rare Diseases AutoRIF ARCHS4 Predictions

Set type: genes associated with a disease
Resource: https://amp.pharm.mssm.edu/geneshot/

Genes (200):
AARS1, AC079150.2, ACTN4, AKT1, ANKRD52, AP1S1, AP3D1, APH1A, ARF3, ATAD3A, ATP1A1, B4GALT2, BAG6, BATF2, BLTP2, BOP1, BRD4, C11orf42, CACNB3, CALR, CAPNS1, CARM1, CASR, CDK16, CDKN2C,
CENPB, CERS2, CFAP61, CHD4, CHGA, CIZ1, CLPTM1, CLPTM1L, CLUH, CTD-2060C23.1, CTSF, CYC1, DAPK3, DDB1, DDX54, DVL1, DYNLL2, E2F1, EEF1A2, EEF2, EIF3B, EIF3C, EIF3KP3, EIF4G1, EIF4H,
ELOVL1, FAM168B, FARP1, GAGE12C, GAGE12D, GAGE12H, GANAB, GCM2, GCN1, GIPC1, GNB1, GNB2, GOLGA8UP, GPAT4, GPRC5D, GSK3A, GTF3C5, HDGF, HDLBP, HIRA, HNRNPL, HNRNPUL1, HNRNPUL2, HNRNPUL2-BSCL2, IARS2,
IGHV2-5, IGKV2OR22-4, IGLC1, IGLV2-23, INCENP, INPP5J, INSM1, INTS1, IPO4, IRAK1, ISOC2, KHSRP, KIFC1, KLC2, L34079.2, LARP1, LGR6, LONP1, LRRC59, LRRC61, LSM14B, LTAP1, MAGEA12, MAGEA6, MAP2K2,
MAZ, MLLT1, MYBL2, MYL12BP2, NACC1, NAIF1, NCKIPSD, NELFB, NFE2L1, NOMO1, NOMO2, NR2F6, NSUN2, NT5DC2, NTSR2, OGDH, OLIG2, OR1X1P, P4HB, PAX1, PES1, PKM, PNMA5, PPDPF, PPM1G,
PPP1R14B, PPP5C, PREB, PRKACA, PRKCSH, PRPF19, PRRC2A, PSMD3, PTBP1, PTGES2, PTMS, PTPA, PTPN23, RAB15, RAB35, RAD23B, RANGAP1, RBM10, REPIN1, RNF187, RP11-302B13.5, RP11-424C20.2, RP11-613M10.9, RP11-667F9.1, RP11-713C19.2,
RPL7A, RPL8, SCAF1, SCRIB, SEC61A1, SENP3, SH3GL1, SLC25A10, SLC25A23, SLC27A4, SLC39A7, SLC4A2, SMARCA4, SMARCD1, SMARCD2, SMG5, SMPD4, SND1, SNRNP200, SPATA2, SREBF2, SSRP1, STK11, SURF4, SYT12,
SZRD1, TAF15, THOP1, TNPO2, TRAF7, TRAP1, TRIM28, TRIM63, TXNDC5, U2AF2, UBA1, UBE2M, UBQLN4, UNC93B6, UPF1, USP5, VARS1, WFS1, WIZ, YBX1, YKT6, ZBED10P, ZMYND19, ZNF664, ZNF768
